Organism: Danio rerio
Source: Alliance of Genome Resources disease annotations
Evidence codes: IEA electronic annotation; TAS traceable author statement

Associated genes (166):
- abat: implicated via orthology, IEA based on ABAT (Hsa), Abat (Rno)
- ache: marker via orthology, IEA based on ACHE (Hsa)
- agtr1a: marker via orthology, IEA based on AGTR1 (Hsa)
- agtr1b: marker via orthology, IEA based on AGTR1 (Hsa)
- apoa4a: marker via orthology, IEA based on APOA4 (Hsa)
- apoa4b.1: marker via orthology, IEA based on APOA4 (Hsa)
- apoa4b.2: marker via orthology, IEA based on APOA4 (Hsa)
- apoa4b.3: marker via orthology, IEA based on APOA4 (Hsa)
- atf1: implicated via orthology, IEA based on CrebB (Dme)
- atf2: marker via orthology, IEA based on ATF2 (Hsa)
- baxa: marker via orthology, IEA based on Bax (Rno)
- bcl2a: marker via orthology, IEA based on Bcl2 (Rno)
- bdnf: marker via orthology, IEA based on BDNF (Hsa)
- capn1: implicated via orthology, IEA based on CalpA (Dme)
- capn1a: implicated via orthology, IEA based on CalpA (Dme)
- capn1b: implicated via orthology, IEA based on CalpA (Dme)
- capn2a: implicated via orthology, IEA based on CalpA (Dme)
- capn2b (calpain 2, (m/II) large subunit b): implicated via orthology, IEA based on CalpA (Dme)
- capn2l: implicated via orthology, IEA based on CalpA (Dme)
- capn3a (calpain 3a, (p94)): implicated via orthology, IEA based on CalpA (Dme)
- capn8: implicated via orthology, IEA based on CalpA (Dme)
- capn9: implicated via orthology, IEA based on CalpA (Dme)
- casp3a: marker via orthology, IEA based on CASP3 (Hsa)
- casp3b: marker via orthology, IEA based on CASP3 (Hsa)
- casp8: marker via orthology, IEA based on CASP8 (Hsa)
- casp9 (caspase 9, apoptosis-related cysteine peptidase): marker via orthology, IEA based on CASP9 (Hsa)
- cat: marker via orthology, IEA based on Cat (Rno)
- cnr2: implicated via orthology, IEA based on Cnr2 (Rno)
- creb1a: marker via orthology, IEA based on Creb1 (Rno) | implicated via orthology, IEA based on CrebB (Dme)
- creb1b: marker via orthology, IEA based on Creb1 (Rno) | implicated via orthology, IEA based on CrebB (Dme)
- crebbpa: marker via orthology, IEA based on CREBBP (Hsa)
- crebbpb: marker via orthology, IEA based on CREBBP (Hsa)
- cremb: implicated via orthology, IEA based on CrebB (Dme)
- ctsh: marker via orthology, IEA based on CTSH (Hsa)
- cycsa: marker via orthology, IEA based on CYCS (Hsa)
- cycsb: marker via orthology, IEA based on CYCS (Hsa)
- dnajb12a: implicated via orthology, IEA based on HLJ1 (Sce)
- dnajb14: implicated via orthology, IEA based on HLJ1 (Sce)
- dnajb1a: implicated via orthology, IEA based on DNAJB1 (Hsa), DnaJ-1 (Dme)
- dnajb1b: implicated via orthology, IEA based on DNAJB1 (Hsa), DnaJ-1 (Dme)
- dnajb4: implicated via orthology, IEA based on DnaJ-1 (Dme)
- dnajb5: implicated via orthology, IEA based on DnaJ-1 (Dme)
- dnajc18: implicated via orthology, IEA based on HLJ1 (Sce)
- drd1b: marker via orthology, IEA based on Drd1 (Rno)
- dusp1: implicated via orthology, IEA based on Dusp1 (Rno)
- e2f1: marker via orthology, IEA based on E2F1 (Hsa), E2f1 (Rno)
- eif2ak2: implicated via orthology, IEA based on EIF2AK2 (Hsa)
- elk1: marker via orthology, IEA based on ELK1 (Hsa)
- f2: marker via orthology, IEA based on F2 (Hsa)
- fas: marker via orthology, IEA based on FAS (Hsa)
- faslg: marker via orthology, IEA based on FASLG (Hsa)
- fkbp11: implicated via orthology, IEA based on FPR2 (Sce)
- fkbp2: implicated via orthology, IEA based on FPR2 (Sce)
- foxp1a: marker via orthology, IEA based on FOXP1 (Hsa)
- foxp1b (forkhead box P1b): marker via orthology, IEA based on FOXP1 (Hsa)
- git1: marker via orthology, IEA based on GIT1 (Hsa)
- gja1a (gap junction protein alpha 1a): marker via orthology, IEA based on GJA1 (Hsa)
- gja1b: marker via orthology, IEA based on GJA1 (Hsa)
- glula: implicated via orthology, IEA based on GLUL (Hsa)
- glulb: implicated via orthology, IEA based on GLUL (Hsa)
- gpx1a: marker via orthology, IEA based on GPX1 (Hsa)
- gpx1b: marker via orthology, IEA based on GPX1 (Hsa)
- gpx3: marker via orthology, IEA based on GPX6 (Hsa)
- grik2: implicated via orthology, IEA based on GRIK2 (Hsa)
- grin2aa: implicated via orthology, IEA based on GRIN2A (Hsa)
- grin2ab: implicated via orthology, IEA based on GRIN2A (Hsa)
- grin2ba (glutamate ionotropic receptor NMDA type subunit 2B a): implicated via orthology, IEA based on GRIN2B (Hsa)
- grin2bb: implicated via orthology, IEA based on GRIN2B (Hsa)
- gsr: marker via orthology, IEA based on Gsr (Rno)
- gss (glutathione synthetase): implicated via orthology, IEA based on GSH2 (Sce)
- haao (3-hydroxyanthranilate 3,4-dioxygenase): implicated via orthology, IEA based on Haao (Rno)
- hap1: implicated via orthology, IEA based on HAP1 (Hsa), Hap1 (Mmu); IEA based on HAP1 (Hsa)
- hnmt (histamine N-methyltransferase): marker via orthology, IEA based on HNMT (Hsa)
- hpca: marker via orthology, IEA based on HPCA (Hsa)
- hsc70: implicated via orthology, IEA based on Hsc70-4 (Dme)
- hsf1: implicated via orthology, IEA based on HSF1 (Hsa)
- hspa1b: implicated via orthology, IEA based on Hsc70-4 (Dme)
- hspa4a: implicated via orthology, IEA based on Hsp110 (Dme)
- hspa4b: implicated via orthology, IEA based on Hsp110 (Dme)
- hspa4l: implicated via orthology, IEA based on HSPA4L (Hsa)
- hspa8: implicated via orthology, IEA based on Hsc70-4 (Dme)
- htt: implicated via orthology, IEA based on HTT (Hsa); IEA based on HTT (Hsa), Htt (Mmu), Htt (Rno), htt (Dme) | marker via orthology, IEA based on HTT (Hsa) | implicated, TAS PMID:23800350
- igf1: implicated via orthology, IEA based on IGF1 (Hsa)
- il6: implicated via orthology, IEA based on IL6 (Hsa)
- il6r: implicated via orthology, IEA based on IL6R (Hsa)
- itpr1a (inositol 1,4,5-trisphosphate receptor, type 1a): marker via orthology, IEA based on Itpr1 (Rno)
- itpr1b (inositol 1,4,5-trisphosphate receptor, type 1b): marker via orthology, IEA based on Itpr1 (Rno)
- kdm5c: marker via orthology, IEA based on KDM5C (Hsa)
- lcp1: implicated via orthology, IEA based on SAC6 (Sce)
- lepa: marker via orthology, IEA based on Lep (Rno)
- m17: implicated via orthology, IEA based on CNTF (Hsa), Cntf (Rno)
- map2: marker via orthology, IEA based on MAP2 (Hsa)
- map3k5 (mitogen-activated protein kinase kinase kinase 5): implicated via orthology, IEA based on MAP3K5 (Hsa)
- mbpb: marker via orthology, IEA based on Mbp (Rno)
- mfn1a: implicated via orthology, IEA based on Marf (Dme)
- mfn1b: implicated via orthology, IEA based on Marf (Dme)
- mfn2: implicated via orthology, IEA based on Marf (Dme)
- mmp9: marker via orthology, IEA based on Mmp9 (Rno)
- mt-co2 (cytochrome c oxidase II, mitochondrial): marker via orthology, IEA based on MT-CO2 (Hsa)
- mt-nd3: implicated via orthology, IEA based on Mt-nd3 (Rno)
- mtnr1aa: marker via orthology, IEA based on MTNR1A (Hsa)
- mtnr1ab: marker via orthology, IEA based on MTNR1A (Hsa)
- mtnr1al: marker via orthology, IEA based on MTNR1A (Hsa)
- ncor1: marker via orthology, IEA based on NCOR1 (Hsa)
- nfe2l2a: marker via orthology, IEA based on Nfe2l2 (Rno)
- ngfra: marker via orthology, IEA based on NGFR (Hsa)
- ngfrb: marker via orthology, IEA based on NGFR (Hsa)
- nog1: implicated via orthology, IEA based on NOG (Hsa)
- nog3: implicated via orthology, IEA based on NOG (Hsa)
- npy: marker via orthology, IEA based on Npy (Rno) | implicated via orthology, IEA based on NPY (Hsa)
- npy2r: implicated via orthology, IEA based on NPY2R (Hsa)
- npy2rl: implicated via orthology, IEA based on NPY2R (Hsa)
- nrf1: implicated via orthology, IEA based on NRF1 (Hsa)
- optn: marker via orthology, IEA based on OPTN (Hsa)
- pacsin1a: implicated via orthology, IEA based on sdpn-1 (Cel)
- pacsin1b (protein kinase C and casein kinase substrate in neurons 1b): implicated via orthology, IEA based on sdpn-1 (Cel)
- pacsin3: implicated via orthology, IEA based on sdpn-1 (Cel)
- parp1: marker via orthology, IEA based on PARP1 (Hsa)
- pcp4a: marker via orthology, IEA based on PCP4 (Hsa)
- pcp4b: marker via orthology, IEA based on PCP4 (Hsa)
- pde9aa: implicated via orthology, IEA based on Pde9a (Rno)
- pde9ac: implicated via orthology, IEA based on Pde9a (Rno)
- pls1: implicated via orthology, IEA based on SAC6 (Sce)
- pls3: implicated via orthology, IEA based on SAC6 (Sce)
- pparda: implicated via orthology, IEA based on Ppard (Mmu)
- ppardb: implicated via orthology, IEA based on Ppard (Mmu)
- ppargc1a: marker via orthology, IEA based on PPARGC1A (Hsa), Ppargc1a (Rno); IEA based on PPARGC1A (Hsa) | implicated via orthology, IEA based on PPARGC1A (Hsa)
- ppp1r9a: marker via orthology, IEA based on PPP1R9A (Hsa)
- prkaa1: implicated via orthology, IEA based on PRKAA1 (Hsa)
- prkn: implicated via orthology, IEA based on park (Dme)
- psmb9a: marker via orthology, IEA based on PSMB9 (Hsa)
- psmb9b: marker via orthology, IEA based on PSMB9 (Hsa)
- ptgs2a: implicated via orthology, IEA based on Ptgs2 (Rno)
- ptgs2b: implicated via orthology, IEA based on Ptgs2 (Rno)
- rrs1: implicated via orthology, IEA based on RRS1 (Sce)
- setdb1a: marker via orthology, IEA based on SETDB1 (Hsa)
- setdb1b: marker via orthology, IEA based on SETDB1 (Hsa)
- si:ch211-51c14.1: implicated via orthology, IEA based on sdpn-1 (Cel)
- sin3aa: marker via orthology, IEA based on SIN3A (Hsa)
- sin3ab: marker via orthology, IEA based on SIN3A (Hsa)
- sirt1: marker via orthology, IEA based on SIRT1 (Hsa)
- slc18a3a: marker via orthology, IEA based on SLC18A3 (Hsa)
- slc18a3b: marker via orthology, IEA based on SLC18A3 (Hsa)
- slc1a2a: marker via orthology, IEA based on SLC1A2 (Hsa)
- slc1a2b: marker via orthology, IEA based on SLC1A2 (Hsa)
- srsf6a: marker via orthology, IEA based on SRSF6 (Hsa)
- srsf6b: marker via orthology, IEA based on SRSF6 (Hsa)
- syne3: marker via orthology, IEA based on SYNE3 (Hsa)
- tbp: marker via orthology, IEA based on TBP (Hsa)
- tfam: implicated via orthology, IEA based on TFAM (Hsa)
- timp2a: marker via orthology, IEA based on TIMP2 (Hsa)
- timp2b: marker via orthology, IEA based on TIMP2 (Hsa)
- trip10a: marker via orthology, IEA based on TRIP10 (Hsa)
- trip10b: marker via orthology, IEA based on TRIP10 (Hsa)
- ucp2: marker via orthology, IEA based on UCP2 (Hsa)
- vdac1: implicated via orthology, IEA based on porin (Dme)
- vdac2: implicated via orthology, IEA based on porin (Dme)
- vdac3 (voltage-dependent anion channel 3): implicated via orthology, IEA based on porin (Dme)
- wipi1: implicated via orthology, IEA based on atg-18 (Cel)
- wipi2: implicated via orthology, IEA based on atg-18 (Cel)
- ybx1: implicated via orthology, IEA based on cey-2 (Cel), cey-3 (Cel)
- zdhhc13: implicated via orthology, IEA based on Zdhhc13 (Mmu)
- zdhhc17: implicated via orthology, IEA based on Zdhhc17 (Mmu)
- zgc:153993: marker via orthology, IEA based on Bax (Rno)
- zgc:56235: implicated via orthology, IEA based on porin (Dme)
- zgc:91999: implicated via orthology, IEA based on sdpn-1 (Cel)

Further genes annotated to more specific terms (1):
prnpa

Disease: Huntington's disease
A neurodegenerative disease that has material basis in autosomal dominant inheritance and is characterized by unwanted choreatic movements, behavioral and psychiatric disturbances and dementia and has material basis in expansion of CAG triplet repeats (glutamine) resulting in neuron degeneration affecting muscle coordination, cognitive abilities.
Identifier: DOID:12858
Synonyms: HD; Huntington's chorea; Huntington chorea; Huntington Chronic Progressive Hereditary Chorea; Huntington disease; juvenile Huntington disease
Parent terms: is a choreatic disease; is a dementia; is a cognitive disorder; is a basal ganglia disease; is a Nervous System Heredodegenerative Disorders
Child terms with annotated genes: Huntington's disease-like 1 (1)
